# HOXC9 (homeobox C9)

Organism: Homo sapiens
Source: ChIP-Atlas target genes
Method: ChIP-seq peaks within 1 kb of the transcription start site, averaged over public experiments; at most 1,000 genes are listed

Genes ranked by mean peak score (1000):
DEPP1, NRL, DCAF11, TBC1D10B, MYL11, HOXC5, NDUFS8, SCML4, ING3, PPP5C, KIAA0319, HOXC4, SEMA5B, ZSCAN31, TOMM40L, PIH1D1, TIAM2, KATNB1, PRR13, DRGX, GFRA3, SLC17A8, DIABLO, RIMBP2, MTRNR2L2,
ABCA12, ZNF654, CGGBP1, SLC25A25, RAPGEF2, C1orf185, KCNAB2, HOXC6, CHD1, LENG9, GRWD1, GABRA1, ABCB8, ZBTB45, CHCHD3, CENPF, EVI5L, PHF14, TAS2R20, ELAVL4, ILF2, MTRNR2L8, KHDC4, ZNF488, STON2,
COX16, TNFRSF19, PRKAG2, PWWP2A, TFPT, PRPF31, MRPS14, METTL13, FAM161A, EPRS1, H2AC19, H2AC18, ABAT, CCDC33, MFSD12, TIMM44, TBX2, CHD9, TMEM60, PHTF2, SIRT4, ZNF555, SUGP2, ARMC6, ZNF510,
CCNG1, MRPL28, VPS52, RPS18, VSTM5, USP40, PSMC1, RAB39A, NEMP1, RNF4, RHBDD1, SYNE3, FDPS, MGAT4C, GOLGB1, DLX6, PAFAH1B2, RAB11B, INTS4, RIC8B, ITSN1, CRYZL1, TOM1, HOXA3, ID4,
ASNSD1, ASDURF, PMVK, ASB8, MPP4, ASF1B, AOPEP, ACVR1, ANKHD1-EIF4EBP3, ANKHD1, KHSRP, EFCAB6, CP, SLC18A1, PDCD1, RGS4, RP1L1, TMEM126B, DLG2, ZNF350, RUFY3, CALM2, SLC17A2, HEXIM2, SH2D3C,
TUBG1, RETREG3, RBM25, TCERG1, RMDN2, NOMO3, NOMO1, MN1, PWWP3A, ADGRE5, TPGS1, UHMK1, C3orf38, RABGAP1L, PRRC2B, DPH2, NGDN, ZNF132, GSN, DBH, SMG5, ALG10B, MFSD8, ABHD18, PIGM,
ESRRB, SUPT7L, SLC4A1AP, RBM12, CPNE1, VEPH1, NFYC, ABT1, GBA1, LSMEM1, SARS1, LIN37, ULBP3, ZSWIM4, MLC1, TCF4, FCF1, CREBL2, CAND1, AREL1, FLYWCH2, ERCC6L2, MTA3, XAB2, ANO6,
COG3, CALCOCO1, ZNHIT3, MC4R, EIF3D, BAX, RPS7, SRPK2, MRPL27, EME1, CDIPT, ZBTB40, EHD4, AKAP11, E4F1, CCDC89, PDE4D, WDR74, HES1, ARL15, SKA2, PRR11, ZNF608, NDUFB5, MRPL47,
NOMO2, MAP2, CFAP69, ARHGEF3, ICE1, C12orf43, ZNF566, MFSD6, NUF2, MYT1, USF1, RPL27, LSM5, CYTH1, CCDC59, WDR89, HAND2, ZFYVE26, TFB2M, CNST, TRUB2, TMEM245, COQ4, CEP41, TOMM40,
SNX6, BCAS2, STUM, PCDH15, GLDN, COPS7A, DAB2IP, TMBIM6, RPS26, VLDLR, STRA6, MDM4, PTPRE, ZFAND6, RFT1, ZNF749, HAGH, FAHD1, POLR1H, COL5A2, FOXN3, PAXBP1, COX7C, CSDE1, RPRD2,
PTBP1, MIA3, MAP2K4, INTS5, SERP1, EIF2A, ZNF417, VIPAS39, GRAMD1B, AHSA1, SEL1L, EYS, BLOC1S6, ALG10, ZNF317, WWOX, TUFM, SH2B1, TRIOBP, TDRKH, KRT13, POLR3E, MORC3, ELMO1, BAZ2A,
HNMT, SPSB3, MATR3, KCNH2, FBXO34, COG7, ATP2B4, ARL17B, ARL17A, ZCCHC8, SUGT1, ZNF331, SLC8A1, DDX41, ZIK1, TNNT2, STAMBP, SP2, SF3B6, FAM228B, WDR46, PFDN6, P2RY6, FOXP1, TBL1X,
GNRH1, DDX49, COPE, ZNF226, RBL2, PALB2, DCTN5, TCTN3, PPP6R1, GPRC5A, PABPN1, C15orf62, UTP25, SHD, DDA1, SLX4IP, YJU2B, KCNT2, TM9SF4, SEMA3C, CLDN15, CARD8, UQCC6, UBE2S, LOC100289561,
LARS1, TXNRD1, UBA5, ZNF227, TSNAXIP1, RANBP10, FREM1, CENPA, SDR39U1, KCNMB2, H4C3, BCHE, PRMT5, HDAC9, DHX16, CNOT1, ZSCAN32, ZNF174, YJU2, TRMT61B, MRPL44, HNRNPL, CCDC146, ATP5MF-PTCD1, ATP5MF,
ZNF548, TSPAN8, H2BC6, DMAC1, ZFHX4, TSC1, SELENOW, GFI1B, ZMAT2, LUC7L2, HNRNPA1, FMC1-LUC7L2, FMC1, TSLIG3B, CBX5, STK11IP, RBM28, ZNF225, SPATC1L, RAD52, NFATC4, LNP1, FRA10AC1, OIP5, NUSAP1,
STT3A, PHB2, OSBPL9, RAB30, JMJD1C, ATF6, ARMH3, CMKLR2, CCDC38, ATP5MC3, ZNF264, SECISBP2L, MYT1L, EIF3F, ANKRD40, TP53BP1, SYBU, PSMD3, CNOT3, SULT1C4, PLXNB2, DPP6, BDNF, AUH, VPS45,
PRKAB2, CHD1L, CEP85L, SUFU, SLC39A9, ERH, ACTR1A, ZNF229, RTRAF, PES1, ITFG2, VPS29, RAD9B, MARS1, ARHGAP9, RAB11A, LCN6, JARID2, TMEM231, PNISR, TTC31, MRPS23, KNL1, CCDC142, ATP5MC2,
TNRC6B, PPIL1, SNX17, RBP5, MRPL3, EIF2B4, CLSTN3, APOLD1, WDR36, GLIPR1L1, CAPN10, ZSWIM3, MBNL1, ACOT8, FANCM, ARNT, TMEM69, TMT1A, IPO4, GPBP1L1, ATP5F1B, CEP120, C5orf63, NFATC2IP, MRPL54,
MAST4, BANP, APBA3, SF3B5, MYL6, LRGUK, FUZ, CDK12, TTR, RAB5B, PPP1R12C, CEP128, ZNF484, TAMALIN, PDCL, RPS11, RBBP5, MRPL24, HS3ST5, COX20, ASPM, ZNF304, FASTKD4, SSBP1, KLHL20,
ERGIC2, SPRY4, PHB1, MBIP, KRR1, TMEM259, POLR2J3, LUM, CBFA2T2, RAB3C, MSTN, AP2S1, PARP1, CNIH4, TAF5, GSK3A, SPAG9, RTN4IP1, QRSL1, ZNF668, ZNF646, NDUFAF5, ESF1, SREK1IP1, LITAF,
ENDOG, DUSP6, CWC27, NUTM2E, GALNT14, ZNF552, PNKD, AAMP, RBM48, PEX1, GTF2H4, GRAMD4, SMARCD2, DPP9, SOX4, MVB12A, KCTD5, SEC22B, LETM2, WBP1L, ANGEL2, TCP1, SEMA6D, MRPL18, CAMTA1,
YARS2, GGTA1, RASA3, MMACHC, GPR85, CCDC163, SP1, SHPRH, RC3H2, HYCC1, OGFOD1, NUDT21, STC1, SSUH2, PRCC, PPIL3, NIF3L1, B4GAT1, DPYSL2, DLC1, CWF19L2, PIP4P1, ACTR6, ZNF805, CCDC90B,
USE1, TYW2, MED16, TUT1, MRTFB, ZNF473, VRK3, QDPR, FDXR, SYNJ2BP-COX16, SYNJ2BP, MPV17L2, AP3M2, SF1, CAPS2, SRFBP1, AP1M1, ANKRD54, THUMPD1, ZNF493, SLC41A3, SIX3, SIRT2, NFKBIB, TMEM160,
RABEPK, NIP7, COG8, WRN, SIX4, RPL6, MVK, RIMS2, LINS1, ASB7, PPP1R3D, FAM217B, PHF5A, OS9, MSANTD4, DDC, ACO2, ZNF565, ZNF146, PRUNE2, CCNT1, SFR1, SPART, SEC31B, ZNF776,
YAF2, SLC4A2, MRPS15, HAO1, CSRP1, CLDN11, CDK5, BUB1B-PAK6, ZSCAN9, CUL2, ANAPC15, KIF3B, ZNF430, MRPS33, BUB1B, ZNF106, TRMT1, RAD51AP1, PEF1, NCAM1, FEM1A, FERRY3, YLPM1, TNRC18, RPS27,
POLG, DNM2, CMTM2, PSMD1, ATOSA, ZSWIM8, ZNF790, SLC16A14, PAF1, BBX, SPRING1, RNFT2, SNRPE, SECISBP2, LPAR5, RALGAPA1, LGALS8, UBE2J1, TRAF7, CNPY2, RPS5, CLASP2, TMEM167B, GPR108, FOCAD,
ADAMTS17, CFAP20, CEP126, NPY2R, KIFBP, RPTOR, PGBD4, MEIG1, EMC7, ZNF629, TSPAN3, RBM8A, NABP1, DHX8, ZNF302, ZKSCAN5, SBDS, ATXN7L3B, ADAMTS5, OPA1, LRRTM3, CHAC1, TMEM106B, BRMS1L, ZNF155,
SIPA1L2, RUVBL2, JPT2, GYS1, CYP19A1, ANP32E, ZNF25, CCDC9B, RHOB, BCAS3, ALK, ZNF169, SART3, ISCU, CIZ1, SLC25A16, SPAST, EXOSC2, EHMT2, C2, RTTN, RPF1, PEX3, HOMEZ, ETFBKMT,
CLPB, ATG2A, ADAT2, ZNF586, OGDH, NUDT13, DCAF15, C10orf88, ZNF263, ABHD16A, TACO1, STAT3, SMC4, IFT80, FAM220A, SMG7, SCHIP1, RPAP1, PXMP4, MAB21L2, EYA1, CDKAL1, CDC25C, OTUB2, MXI1,
ZC3HC1, GTSE1, BTN3A1, THOC5, ZNF234, ZC3H11A, TOX4, TAF1A, SLIRP, RAB2B, PIF1, ALKBH1, ZNF777, WDR12, THAP4, SHC4, MPND, CARF, ZSCAN12, ZNF503, TXNL4B, SEPHS2, HEMK2, GATAD2B, FBXW7,
DHX38, ZNF682, RPL38, PPRC1, LONP1, EPHB3, CATSPERD, ADAMTSL2, ZBTB18, VPS25, UBE2F, TLR7, SURF6, ELOC, COPS4, ANKRD17, ZNF821, YIPF4, SHF, ROCK2, MSH3, HP1BP3, DHFR, CHRM5, TXN2,
TRIM24, SEC14L1, PHF12, PAPOLA, GALK2, FAAP24, COPS2, CEP89, TMCO1, SMG8, RFX3, HDGFL2, CHD8, ZNF773, ZBTB3, PSMD8, NDUFAF1, HIKESHI, CCDC86, UBP1, PLEKHM3, ZNHIT1, ZNF614, RBMS2, PLOD3,
PLA2G6, ISY1-RAB43, ISY1, GOSR2, EMC4, EAPP, DUT, UFD1, SF3A3, PSMB4, MYH15, LRRC17, HIBADH, CDC45, ZMAT4, PRPH, NVL, ARHGAP24, UBR2, MIOS, DNM1L, USP54, TYK2, RNF6, POP5,
LMAN2, HNRNPUL1, ZNF687, ZKSCAN3, SIKE1, OGFOD2, HOXD3, ATF3, ZNF738, ELL, COQ7, CHKB, SPRED1, NFIB, DNAL1, CLN3, VPS41, SYMPK, NSUN3, DHFR2, COTL1, NLGN1, MADD, BPNT1, ZKSCAN4,
UBB, PAN2, NDUFS4, LRWD1, IKZF4, FUBP1, FNDC3A, FHL2, FAM222B, DNAJB4, CGAS, ALKBH4, STX6, SMIM30, POLRMT, NDUFB3, KBTBD8, GPR180, HYCC2, DESI2, CDK5RAP1, AP3B1, THADA, SLC35B1, PRKCE,
GMPPA, ANGPT2, ZNF726, VPS50, RPL23, RBM19, PIK3CA, PEX12, MRPS22, LRRN3, KLHL25, HEPACAM2, ETV5, DNAJC25-GNG10, DNAJC25, ZNF627, SLC1A5, RERE, RALGAPB, POC1B-GALNT4, PMPCB, HPGDS, HMGCR, ZNF230, RBFOX2,
RAB8A, KDM3A, EPS15, CIAO2A, CCDC61, AQP10, ZNF785, ZNF737, TAFA2, NUP58, BTN3A3, ZNHIT6, YOD1, UTP11, STEAP3, SDHD, SCNM1, RPL3, PROSER1, PFKFB2, PARS2, NHLRC3, MED18, LYSMD1, KDM5C,
RPL24, RNF150, NDUFB7, SLC71A3P, DYNC2I1, C15orf40, BAIAP2, ADAMTS1, ZNF789, SLC25A44, PTRHD1, GSTA4, CENPO, CDK17, ZNF92, TUBB4B, SGTA, PCBP2, NUP205, ETNK1, YME1L1, YIPF2, TPR, TIMM29, STK16,
ODR4, IFT27, HTR1A, GLB1L, FCHO1, ETV1, DNAL4, UTP3, SPHK2, RPL18, POLL, NFIA, GOLPH3L, EIF1AD, DPCD, BANF1, ZNF74, ZNF419, UBQLN4, PYROXD1, LAMTOR2, GTPBP3, DNAJC14, DIS3L2, CD63,
WDR70, SETD1B, RBM18, PDCD7, MRRF, LCA5, GRPEL1, FFAR3, DUS3L, ATP7B, ALG11, ZNF688, SKIC3, TOR1A, SLC30A10, FTCDNL1, CHD6, ARSK, ZNF793, WDR83OS, WDR83, TOB2, PSMD9, PPIP5K2, NR2F1
